regulation of receptor signaling pathway via JAK-STAT
Mus musculus, Gene Ontology annotations

Any process that modulates the frequency, rate or extent of receptor signaling via JAK-STAT.

Identifier: GO:0046425
Parent terms: is a regulation of receptor signaling pathway via STAT
Regulates: regulates cell surface receptor signaling pathway via JAK-STAT
Child terms with annotated genes: serine phosphorylation of STAT protein (5); negative regulation of receptor signaling pathway via JAK-STAT (29); positive regulation of receptor signaling pathway via JAK-STAT (67)
Aspect: biological process
Evidence codes: IBA biological aspect of ancestor; IDA direct assay; IEA electronic annotation; IMP mutant phenotype; ISO sequence orthology

Genes annotated directly (12):
- Il9 (interleukin 9): acts upstream of or within, IDA PMID:18551134
- Egf (epidermal growth factor): involved in, IDA PMID:15156153
- Hes1 (hes family bHLH transcription factor 1): involved in, IDA PMID:15156153
- Prl (prolactin): acts upstream of or within, IDA PMID:12147240
- Ephb2 (Eph receptor B2): involved in, ISO; IEA
- Rac1 (Rac family small GTPase 1): involved in, IMP PMID:27050391
- Socs1 (suppressor of cytokine signaling 1): acts upstream of or within, IMP PMID:21606371
- Dot1l (DOT1 like histone lysine methyltransferase): involved in, IEA; ISO
- Elp2 (elongator acetyltransferase complex subunit 2): acts upstream of or within, IDA PMID:10954736
- Ifnar1 (interferon (alpha and beta) receptor 1): involved in, IEA
- Pigu (phosphatidylinositol glycan anchor biosynthesis, class U): involved in, ISO
- Mst1 (macrophage stimulating 1 (hepatocyte growth factor-like)): acts upstream of or within, IMP PMID:25049204 | involved in, IBA

Further genes annotated to more specific terms (96):
- Tlr2 (toll-like receptor 2)
- Hes5 (hes family bHLH transcription factor 5)
- Prl7c1 (prolactin family 7, subfamily c, member 1)
- Cxcl5 (C-X-C motif chemokine ligand 5)
- Il5 (interleukin 5)
- Il6 (interleukin 6)
- Il12a (interleukin 12a)
- Erbb4 (erb-b2 receptor tyrosine kinase 4)
- Lep (leptin)
- Prl7d1 (prolactin family 7, subfamily d, member 1)
- Sac3d1 (SAC3 domain containing 1)
- Tyk2 (tyrosine kinase 2)
- Cish (cytokine inducible SH2-containing protein)
- Ggnbp2 (gametogenetin binding protein 2)
- Prl8a6 (prolactin family 8, subfamily a, member 6)
- Agap2 (ArfGAP with GTPase domain, ankyrin repeat and PH domain 2)
- Il10 (interleukin 10)
- Pibf1 (progesterone immunomodulatory binding factor 1)
- Ep300 (E1A binding protein p300)
- Prl8a9 (prolactin family8, subfamily a, member 9)
- Prl2c3 (prolactin family 2, subfamily c, member 3)
- Stat1 (signal transducer and activator of transcription 1)
- Crlf3 (cytokine receptor-like factor 3)
- Vhl (von Hippel-Lindau tumor suppressor)
- Dab1 (disabled 1)
- Socs2 (suppressor of cytokine signaling 2)
- Cpap (centrosome assembly and centriole elongation protein)
- Cdk5 (cyclin dependent kinase 5)
- Ptpn2 (protein tyrosine phosphatase, non-receptor type 2)
- Il3 (interleukin 3)
- Cav1 (caveolin 1, caveolae protein)
- Gh (growth hormone)
- Prl5a1 (prolactin family 5, subfamily a, member 1)
- Hgs (HGF-regulated tyrosine kinase substrate)
- Prl3d1 (prolactin family 3, subfamily d, member 1)
- Calm2 (calmodulin 2)
- Mir301 (microRNA 301)
- Il23r (interleukin 23 receptor)
- F2r (coagulation factor II thrombin receptor)
- Il7r (interleukin 7 receptor)
- Prl7a2 (prolactin family 7, subfamily a, member 2)
- Tbx1 (T-box 1)
- Ptk2b (PTK2 protein tyrosine kinase 2 beta)
- Notch1 (notch 1)
- Agtr1a (angiotensin II receptor, type 1a)
- Neurod1 (neurogenic differentiation 1)
- Usp1 (ubiquitin specific peptidase 1)
- Cyp1b1 (cytochrome P450, family 1, subfamily b, polypeptide 1)
- Cntf (ciliary neurotrophic factor)
- Pias2 (protein inhibitor of activated STAT 2)
- Prl4a1 (prolactin family 4, subfamily a, member 1)
- Ptprd (protein tyrosine phosphatase receptor type D)
- Ift54 (intraflagellar transport 54)
- Fam3c (FAM3 metabolism regulating signaling molecule C)
- Pias3 (protein inhibitor of activated STAT 3)
- Prl7a1 (prolactin family 7, subfamily a, member 1)
- Wdr48 (WD repeat domain 48)
- Ptprc (protein tyrosine phosphatase receptor type C)
- Bcl3 (B cell leukemia/lymphoma 3)
- Prl2b1 (prolactin family 2, subfamily b, member 1)
- Camk2a (calcium/calmodulin-dependent protein kinase II alpha)
- Leprot (leptin receptor overlapping transcript)
- Calm1 (calmodulin 1)
- Prl6a1 (prolactin family 6, subfamily a, member 1)
- Adipor1 (adiponectin receptor 1)
- Prl8a8 (prolactin family 8, subfamily a, member 81)
- Kit (Kit proto-oncogene receptor tyrosine kinase)
- Prl3d2 (prolactin family 3, subfamily d, member 2)
- Cdk5r1 (cyclin dependent kinase 5, regulatory subunit 1)
- Prl7b1 (prolactin family 7, subfamily b, member 1)
- Prlr (prolactin receptor)
- Pias1 (protein inhibitor of activated STAT 1)
- Ghr (growth hormone receptor)
- Gbp7 (guanylate binding protein 7)
- Prl3b1 (prolactin family 3, subfamily b, member 1)
- Il10ra (interleukin 10 receptor, alpha)
- Prl2c2 (prolactin family 2, subfamily c, member 2)
- Calm3 (calmodulin 3)
- Il12b (interleukin 12b)
- Jak2 (Janus kinase 2)
- Hmga2 (high mobility group AT-hook 2)
- Stra6 (stimulated by retinoic acid gene 6)
- Il24 (interleukin 24)
- Parp14 (poly (ADP-ribose) polymerase family, member 14)
- Socs3 (suppressor of cytokine signaling 3)
- Nf2 (neurofibromin 2)
- Prl2c5 (prolactin family 2, subfamily c, member 5)
- Il12rb1 (interleukin 12 receptor, beta 1)
- Pias4 (protein inhibitor of activated STAT 4)
- Sh2b3 (SH2B adaptor protein 3)
- Il23a (interleukin 23, alpha subunit p19)
- Il12rb2 (interleukin 12 receptor, beta 2)
- Prl2c1 (Prolactin family 2, subfamily c, member 1)
- Il10rb (interleukin 10 receptor, beta)
- Prl2a1 (prolactin family 2, subfamily a, member 1)
- Prl3c1 (prolactin family 3, subfamily c, member 1)
